# intracellular transport

Organism: Candida tropicalis MYA-3404
Source: Gene Ontology annotations
Aspect: biological process
Evidence codes: IEA electronic annotation

The directed movement of substances within a cell.

Genes annotated directly (3):
- CTRG_01559 (uncharacterized protein): acts upstream of or within, IEA
- CTRG_05509 (nucleoporin): acts upstream of or within, IEA
- YRB1 (Ran GTPase-binding protein): acts upstream of or within, IEA

Further genes annotated to more specific terms (117):
APL2, APL4, APM1, APM4, APS3, ARF1, ARF2, ATG9, BRO1, CDC10, CDC11, CHC1, CLC1, CRM1, CTRG_00002, CTRG_00008, CTRG_00357, CTRG_00479, CTRG_00950, CTRG_01120, CTRG_01189, CTRG_01294, CTRG_01345, CTRG_01390, CTRG_01393,
CTRG_02004, CTRG_02141, CTRG_02389, CTRG_02439, CTRG_02518, CTRG_02551, CTRG_02889, CTRG_02997, CTRG_03467, CTRG_03680, CTRG_03808, CTRG_03973, CTRG_04169, CTRG_04361, CTRG_04619, CTRG_04645, CTRG_04738, CTRG_04809, CTRG_04812, CTRG_04918, CTRG_05064, CTRG_05081, CTRG_05082, CTRG_05237, CTRG_05453,
CTRG_05659, CTRG_05689, CTRG_05713, CTRG_05750, CTRG_05804, CTRG_05815, GGA2, GLE1, GSP1, HSE1, KAP120, KAR2, MLP1, MTR10, MYO2, NMD5, NPL3, PEP12, PEP7, PEP8, PEX1, PEX13, PEX14, PEX5, PEX7,
RET2, RSR1, SAR1, SEC18, SEC21, SEC23, SEC24, SEC26, SEC27, SEC34, SNF7, SPO72, SRP101, SSO2, TIM10, TIM12, TIM13, TIM17, TIM23, TIM44, TIM8, TIM9, TLG2, TOM20, TOM22,
TOM7, TRS20, USO1, VPS1, VPS15, VPS16, VPS21, VPS27, VPS34, VPS36, VPS4, VPS41, VPS51, VTI1, YPT1, YPT52, YPT53

Identifier: GO:0046907
Parent terms: is a transport; is a cellular localization; is a establishment of localization in cell
Child terms with annotated genes: mitochondrial transport (5); intracellular protein transport (89); endoplasmic reticulum to Golgi vesicle-mediated transport (15); vacuolar transport (14); nuclear migration (6); endosomal transport (3); cytosolic transport (3); cytoskeleton-dependent intracellular transport (1); peroxisomal transport (7); nuclear transport (9)
